Organism: Gallus gallus
Source: Gene Ontology annotations
Aspect: molecular function
Evidence codes: IBA biological aspect of ancestor

Genes annotated directly (3):
- TLR15 (toll like receptor 15): enables, IBA
- TLR2A (toll like receptor 2A): enables, IBA
- TLR2B (toll like receptor 2B): enables, IBA

GO term: triacyl lipopeptide binding
Binding to a lipopeptide containing a nonprotein moiety consisting of three acyl groups.
Identifier: GO:0042497
Synonyms: triacylated lipopeptide binding
Parent terms: is a lipopeptide binding
